Transcription factor: ZNF222 (zinc finger protein 222)
Species: Homo sapiens
Database: ChEA3 tissue library, ovary
Content: genes co-expressed with the factor in samples of this tissue

Co-expressed genes (300):
ANAPC10, ABITRAM, COIL, LTV1, SSB, DUSP12, FCF1P2, PSMA1, POLE2, DPM1, SLC25A14, ASF1A, PTRH2, ATP6V1C1, CTA-253N17.1, COPS3, EME1, TARS1, RP11-111K18.1, MTND4LP7, PPP6C, GTF2IP9, EIF3EP1, RPF2, MIS12,
PDCD2, SETD9, XRCC4, TLCD4-RWDD3, MAPRE1, PSMD14, SHLD3, SAE1, NRDC, MOCS2, HPRT1, TAF9, TCP1, PPP2CA, USP10, MGME1, ALX1, UTP15, KPNA2, ANKRD40, DDX1, CBX1, CTD-2124B8.2, METTL4, RP11-114F3.5,
PRPS1P2, RP11-408P14.1, SRA1, TAF12, PSMD12, EIF2S2, LYSET, CSTF2, PSMA3, DIMT1, NPM1, TMED6, PABIR1, RP11-109N23.6, UBE2A, MMADHC, METTL23, PLRG1, PSMC1, GPATCH11, DNAJC25, AL022067.1, NSF, NIP7, SPATA24,
SNW1, CIAPIN1, RBM18, C1GALT1P1, HSPD1, KARS1, SKA2, DNAJC8, METAP1, ARL2BP, TAF9B, PEX3, EXOSC9, TMEM126A, PSMB7, NIFK, CCT8, ESD, NOP58, EIF2S1, HNRNPH2, CCDC43, TMEM70, CENPN, POLR2C,
MOSPD1, RP11-686D22.3, UBE2V2, CENPQ, WBP4, BTF3L4P2, SLC35G1, EIF3J, COA7, CHAC2, HNRNPDL, IMMT, ZNF155, PARP2, POLR3F, CCDC59, RPL7AP10, CTC-493P15.2, RP11-242D8.2, CCNH, ZFP1, MRPS31P4, MTERF3, TCEAL1, SPATA9,
VTI1B, UPF3B, RP11-134E15.1, MED31, SLC35F3, RPL39P36, ZC3H7A, PSMB1, RP11-410L14.1, RP3-468K18.6, FASTKD3, RNFT1, TIMCC, ADPRM, LYARP1, VDAC1, SET, CHCHD4, COQ3, RP13-685P2.7, AP000580.1, ALKBH1, CCT2, PDSS1, ORC3,
CDC25C, PSMA5, C5orf34, ORMDL1, HNRNPA2B1, PUS3, PAIP2, C5orf22, FARSB, RAD17, RP11-453E17.3, NAE1, ZFP69, PFDN1, AP3M1, MRPS18C, TXN, STRAP, CDV3, CAP2, MTHFS, HPF1, BAG2, MTCO3P29, RP4-657E11.10,
EEF1AKMT1, TXNDC12, CDKN3, ERAL1, DYNLL1, CMC1, CFL2, BCCIP, SBDS, EIF5, UBE2V1, DENR, HNRNPH1P1, SNRPF, TBCE, TMEM69, SRSF3, PPHLN1, SNX5, RP11-478C6.5, CCT5, VTA1, METTL18, SH3GL3, GDAP1,
MKRN2, RPAP3, PPP2R2A, MYCBP, NUP37, DDX5, NAP1L1, CDC23, BFAR, PSMD7, AC087350.1, TFG, NANP, TBK1, API5, FKBPL, MFF, LSM6, FUNDC1, NT5C3A, MRPS10, PSMG2, RFC3, RP11-168A11.4, HTATSF1,
RP11-564D11.3, TEFM, MRPL47, TRIP4, NKRF, ZDHHC6, PGBD1, CCNB1, ZBTB2, PRDX1, RAB3GAP1, FKBP3, PDE6D, B3GLCT, NUP54, PSMA4, TAF5, MAPK6, ACAT2, AAGAB, RP11-110I1.5, CWC27, VDAC3, TXNRD1, ACTL6A,
OSGIN2, MRPL39, UTP18, YARS1, RWDD3, IGLV5-52, GLMN, ELOCP19, NOL11, ABCE1, RIOX2, PDZD11, SRP72, TSACC, NDUFAF4, PRPF4, COX5BP6, RARS1, RPL7, SMG8, ATP1B3, GCSHP5, ZNF300, MRPS22, AC006449.1,
AC006449.2, C7orf25, TMA16, ELOA, ZNF488, TIGD2, CETN4P, PSMD1, CDC27, NPIPP1, NCBP2, ACTRT3, METAP2, FBXO5, RPL9P7, CDC6, RP4-713B5.2, ETF1, TCEAL4, PSMC1P4, RP11-638I8.1, CEP20, FASTKD5, ART1, CTD-2010I16.1
